nucleotide-excision repair factor 1 complex
Sus scrofa, Gene Ontology annotations

One of several protein complexes involved in nucleotide-excision repair; possesses DNA damage recognition and endodeoxynuclease activities. In S. cerevisiae, it is composed of Rad1p, Rad10p, and Rad14p; in human the subunits are ERCC4/XPF, ERCC1 and XPA, respectively.

Identifier: GO:0000110
Synonyms: NEF1 complex; XPA-ERCC1-ERCC4 complex
Parent terms: is a nucleotide-excision repair complex
Aspect: cellular component
Evidence codes: IBA biological aspect of ancestor; IEA electronic annotation

Genes annotated directly (3):
- ERCC1 (ERCC excision repair 1, endonuclease non-catalytic subunit): part of, IBA; IEA
- ERCC4 (ERCC excision repair 4, endonuclease catalytic subunit): part of, IBA; IEA
- XPA (XPA, DNA damage recognition and repair factor): part of, IBA
